Organism: Canis lupus familiaris
Source: Gene Ontology annotations
Aspect: cellular component
Evidence codes: IBA biological aspect of ancestor; IEA electronic annotation

Genes annotated directly (3):
- ABI1 (abl interactor 1): is active in, IBA | located in, IEA
- ABI2 (abl interactor 2): is active in, IBA | located in, IEA
- ABI3 (ABI family member 3): is active in, IBA | located in, IEA

Genes annotated directly: located in, IEA (4):
- MORN4 (MORN repeat containing 4)
- CLRN1 (clarin 1)
- RIPOR2 (RHO family interacting cell polarization regulator 2)
- ESPN (espin)

Further genes annotated to more specific terms (156):
MSN, HNRNPK, MYO1G, PDPN, FOXA1, AMOTL2, FZD3, STRC, GAP43, MYO1H, MYO1B, SLC7A8, CBLIF, FZD9, PTPRQ, CIB1, USH1C, A0A8I3NY26, EXOC4, MYO1D, ANGPT1, DYNC2I2, AMN1, VCL, AP2A1,
CTTN, SLC7A11, MTM1, UBE2K, CDC14A, CD302, GPM6A, TPRN, CD44, NF2, PLEC, TWF2, ATP6V1B2, SLC7A5, CEACAM16, DOCK5, CIB2, ADGRV1, JAM3, ARHGEF2, CRB1, EPS8L2, SH3GL1, KIF9, PTPRH,
CUBN, ANTXR1, WHRN, BBS2, SH3PXD2A, PROM1, MPP1, FMR1, PDGFRA, GRXCR1, SLC6A6, FARP1, RAPGEF3, PALLD, PHLDB2, GRXCR2, PJVK, DCXR, PKHD1L1, IFT20, IGF2BP1, BAIAP2, ADCY6, BIN2, TSPEAR,
DBNL, SPEF1, STX4, SYNE2, PPP1R9B, RDX, SVIL, ENAH, AVIL, TMC2, CDK5, ASAP1, PCDH15, SCIN, ARAP1, CTNNB1, MYO7A, AFAP1L1, ESPNL, FCHSD2, DYNC1H1, ERMN, FERMT3, PDZD7, CLCA1,
DAG1, MYO3A, SH3PXD2B, MYO6, SHTN1, ITGA3, KITLG, MYO7B, RHOC, INPPL1, MYO1F, TMC1, LRRK2, CDHR2, TUBB3, A0A8I3MRH0, OSBPL3, TENM2, PROM2, ATP8B1, FSCN1, ENPP7, CDHR5, FLII, PODXL,
VIL1, MYO10, MYO1A, SLC38A4, ACTN2, USH2A, ACP3, TGFB1, EPHB1, EPS8, EZR, ABITRAM, NGDN, FSCN2, MYO1C, MYO1E, MYO3B, STARD10, PALM, CALML4, NHERF1, ITGAV, PLS1, ATP6V1A, CLIC4,
QTRT1, CD2AP, SAMD14, ADGRA2, VASP, FSCN3

GO term: actin-based cell projection
A cell projection supported by an assembly of actin filaments, and which lacks microtubules.
Identifier: GO:0098858
Parent terms: is a plasma membrane bounded cell projection; part of actin cytoskeleton
Child terms with annotated genes: podosome (25); microvillus (62); filopodium (61); stereocilium (43)
